Organism: Mus musculus
Source: miEAA, miRWalk Pathways mature

microRNAs (13):
mmu-miR-324-3p, mmu-miR-15a-5p, mmu-miR-340-5p, mmu-miR-122-5p, mmu-miR-9-5p, mmu-miR-149-5p, mmu-miR-425-5p, mmu-miR-19b-3p, mmu-miR-494-3p, mmu-miR-142a-3p, mmu-miR-541-5p, mmu-miR-30e-5p, mmu-miR-155-5p

microRNA set: P00015 Circadian clock system
